Organism: Homo sapiens
Source: miEAA, miRPathDB GO Biological process mature

microRNAs (3):
hsa-miR-34a-5p, hsa-miR-29b-3p, hsa-miR-34c-5p

microRNA set: glomerular mesangial cell proliferation
